MPT_INCREASED_UTERUS_TUMOR_INCIDENCE
Mus musculus, MSigDB 2026.2.Mm, tumour phenotype ontology

greater than the expected number of abnormal rapidly proliferating cells in the uterus, usually in the form of a distinct mass, occurring in a specific population in a given time period

Exact source: MP:0009222

Members (13):
Fbxo4, Cdc73, Rint1, Msh2, Cables1, Stk11, Tsc1, Cop1, Fshr, Msh6, Mlh1, Htatip2, Pten
